# L-glutamate transmembrane import into vacuole

Organism: Candida dubliniensis CD36
Source: Gene Ontology annotations
Aspect: biological process
Evidence codes: IEA electronic annotation

The directed movement of L-glutamate into the vacuole across the vacuolar membrane.

Genes annotated directly (1):
- CD36_64604 (aspartate/glutamate transporter): acts upstream of or within, IEA

Identifier: GO:0090515
Parent terms: is a L-glutamate transmembrane transport; is a glutamate transmembrane import into vacuole
